hexosamine biosynthetic pathway
Rattus norvegicus, Rat Genome Database Pathway Ontology annotations

The formation of nucleotide hexosamines, primarily UDP-N-acetylglucosamine, constitutes the final step in the hexosamine biosynthetic pathway which provides substrates for the O-linked glycosylation of proteins. Glycoproteins that are either secreted from the cell or inserted into the plasma membrane undergo N-linked glycosylation. The O-linked glycosylation of nuclear and/or cytosolic proteins confers a signaling dimension to the hexosamine biosynthetic pathway.

Identifier: PW:0000559
Parent terms: is a glucose conversion pathway; is a hexosamine metabolic pathway
Evidence codes: IMP mutant phenotype; ISO sequence orthology; TAS traceable author statement

Genes annotated directly (7):
- Gfpt1 (glutamine fructose-6-phosphate transaminase 1): IMP PMID:10898949; ISO PMID:15466941
- Ogt (O-linked N-acetylglucosamine (GlcNAc) transferase): TAS PMID:18445751; ISO PMID:15466941
- Pgm3 (phosphoglucomutase 3): ISO PMID:15466941
- Gnpnat1 (glucosamine-phosphate N-acetyltransferase 1): ISO PMID:15466941
- Oga (O-GlcNAcase): TAS PMID:18445751
- Gpi (glucose-6-phosphate isomerase): ISO PMID:15466941
- Uap1 (UDP-N-acetylglucosamine pyrophosphorylase 1): ISO PMID:15466941
